Organism: Homo sapiens
Source: CellMarker 2.0
Tissue: Brain
Condition: Meningioma

Marker genes (1):
- CD163 (CD163 molecule): review (PMID 33692572)

Cell type: M2 macrophage, Brain, Meningioma
Cell Ontology: CL:0000890
Papers: Multifaceted microglia - key players in primary brain tumour heterogeneity. Nature reviews. Neurology 2021 (PMID 33692572)
